Drugs and their targets in the Therapeutic Target Database (DSigDB)
Organism: Homo sapiens
Each line gives the genes, then the name.

inhibitor of TYR -> 3-(2,4-dihydroxyphenyl)propanoic acid
inhibitor of TYR -> CHEMBL1269399
inhibitor of TYR -> CHEMBL450696
inhibitor of TYR -> CHEMBL1087324
inhibitor of TYR -> Cyclohexanone thiosemicarbazone
inhibitor of TYR -> CHEMBL569315
inhibitor of TYR -> CHEMBL394855
inhibitor of TYR -> hydroquinone
inhibitor of TYR -> CHEMBL446756
inhibitor of TYR -> CHEMBL388025
inhibitor of TYR -> CHEMBL596214
inhibitor of TYR -> CHEMBL593062
inhibitor of TYR -> ethisterone
inhibitor of TYR -> 4-Butylresorcinol
inhibitor of TYR -> Phenylthiourea
inhibitor of TYR -> Daedalin A
inhibitor of TYR -> CHEMBL429500
inhibitor of TYR -> CHEMBL444251
inhibitor of TYR -> Kojic acid-phenylalanine amide
inhibitor of TYR -> CHEMBL399354
inhibitor of TYR -> CHEMBL147069
inhibitor of TYR -> CHEMBL207146
inhibitor of TYR -> 4-adamantyl resorcinol
inhibitor of TYR -> CHEMBL595241
inhibitor of TYR -> 4-Hexylresorcinol
inhibitor of TYR -> CHEMBL1269398
inhibitor of TYR -> (+/-)-Daedalin A
inhibitor of TYR -> CHEMBL399558
inhibitor of TYR -> CHEMBL1087578
inhibitor of TYR -> Bilobol
inhibitor of TYR -> CHEMBL458405
inhibitor of TYR -> CHEMBL244248
inhibitor of TYR -> CHEMBL260172
inhibitor of TYR -> CHEMBL258261
inhibitor of TYR -> CHEMBL1269426
inhibitor of TYR -> CHEMBL1087448
inhibitor of TYR -> CHEMBL401556
inhibitor of TYR -> CHEMBL228165
inhibitor of TYR -> Acetone thiosemicarbazone
inhibitor of TYR -> CHEMBL505588
